Disease: developmental and epileptic encephalopathy 38
Species: Xenopus laevis
Database: Alliance of Genome Resources disease annotations
Description: A developmental and epileptic encephalopathy characterized by onset of seizures between 4 and 7 months of age, severely impaired global development, hypotonia with poor head control, and visual inattention that has material basis in homozygous or compound heterozygous mutation in the ARV1 gene on chromosome 1q42.
Identifier: DOID:0080417
Synonyms: DEE38; early infantile epileptic encephalopathy 38; EIEE38; glycosylphosphatidylinositol biosynthesis defect 23; GPIBD23
Parent terms: is a early infantile epileptic encephalopathy; is a autosomal recessive disease; is a developmental and epileptic encephalopathy; is a Glycosylphosphatidylinositol Deficiency
Evidence codes: IEA electronic annotation

Associated genes (2):
- arv1.L (ARV1 homolog, fatty acid homeostasis modulator L homeolog): implicated via orthology, IEA based on ARV1 (Hsa)
- arv1.S (ARV1 homolog, fatty acid homeostasis modulator S homeolog): implicated via orthology, IEA based on ARV1 (Hsa)
